NONHSAG013815
Homo sapiens, miEAA, NPInter mature

microRNAs (6):
- hsa-miR-147b-3p
- hsa-miR-151a-3p
- hsa-miR-151b
- hsa-miR-3064-3p
- hsa-miR-455-3p
- hsa-miR-744-3p
